Organism: Canis lupus familiaris
Source: Gene Ontology annotations
Aspect: biological process
Evidence codes: IBA biological aspect of ancestor; IEA electronic annotation

Genes annotated directly (2):
- HERPUD1 (homocysteine inducible ER protein with ubiquitin like domain 1): involved in, IBA; IEA
- USP19 (ubiquitin specific peptidase 19): involved in, IEA

Further genes annotated to more specific terms (15):
CAV1 TMX1 SGTA TMEM259 BAG6 USP25 SVIP USP14 USP13 RNFT2 LOC119865231 BCAP31 RNFT1 AQP11 STUB1

GO term: regulation of ERAD pathway
Any process that modulates the frequency, rate or extent of ERAD pathway.
Identifier: GO:1904292
Synonyms: regulation of endoplasmic reticulum-associated degradation
Parent terms: is a regulation of proteasomal protein catabolic process; is a regulation of response to endoplasmic reticulum stress
Regulates: regulates ERAD pathway
Child terms with annotated genes: negative regulation of ERAD pathway (6); positive regulation of ERAD pathway (11)
